Hermansky-Pudlak syndrome 5
Rattus norvegicus, Rat Genome Database disease ontology annotations

A Hermansky-Pudlak syndrome that has material basis in homozygous mutation in the HPS5 gene on chromosome 11p14.

Identifier: DOID:0060543
Synonyms: HPS5; HPS5-RELATED CONDITION; HPS5-RELATED DISORDERS
Parent terms: is a Hermansky-Pudlak syndrome
Evidence codes: ISO sequence orthology; ISS sequence or structural similarity

Genes annotated directly (1):
- Hps5 (HPS5, biogenesis of lysosomal organelles complex 2 subunit 2): ISO from OMIM; ISO from ClinVar PMID:12548288; ISS from MouseDO
